Organism: Homo sapiens
Source: Harmonizome dataset HMDB Metabolites of Enzymes
Set type: metabolite
Association: protein-metabolite associations by manual literature curation
Measurement: association by literature curation

Genes (77):
ATP8A1 ATP11C LPCAT2 ATP11B LYPLA1 ATP10A PITPNB PLA2G2F LRAT PITPNM1 PLTP PLA2G5 PLA2G1B PLA2G2E PLA2G3 ATP10D APOA5 PEMT PLA2G6 PITPNA ATP9A PLSCR4 PLA2G4E PLD4 PCTP
PLSCR3 SCGB1A1 ATP8B1 PLD2 PEBP1 PLD1 PLD3 SGMS2 PNPLA6 PLA2G4A PLCD3 PLA2G10 PLA2G2C MOGAT2 CLC ATP10B PEBP4 PLA2G4F PCYT1A BDH1 LCAT ATP11A PLA2G12B PLA2G4D PLA2G4B
CHPT1 CHKA PLSCR1 PLB1 ATP8B3 PCYT1B PLA2G15 ATP8B2 SGMS1 ATP8A2 LPCAT1 PLA2G4C PLSCR2 LYPLA2 ABCB4 PLSCR5 ATP8B4 PLA2G12A LPCAT3 PITPNM3 CEPT1 PITPNM2 PTDSS1 ARFGAP1 PLA2G2D
PLA2G2A PLD6

Set: PC(18:1(11Z)/18:3(6Z,9Z,12Z))
Link: http://www.hmdb.ca/metabolites/HMDB08073
